Organism: Drosophila melanogaster
Source: Alliance of Genome Resources disease annotations
Evidence codes: IEA electronic annotation

Associated genes (1):
- ktub (king tubby): implicated via orthology, IEA based on TULP1 (Hsa), Tulp1 (Mmu)

Disease: retinitis pigmentosa 14
A retinitis pigmentosa that has material basis in mutation in the TULP1 gene on chromosome 6p21.
Identifier: DOID:0110381
Synonyms: retinitis pigmentosa, juvenile, TULP1-related; RP14
Parent terms: is a autosomal recessive disease; is a retinitis pigmentosa
